Relations of Homo sapiens GCAT in MSigDB transcription factor motif sets, through Pathway Commons

GCAT has its expression controlled by FOXO4; IL10; MEF2A; MEIS1; MYB; NFE2; NKX2-1; REPIN1; TCF3; TGIF1.